# PRDM2 (PR/SET domain 2)

Organism: Homo sapiens
Source: ChEA3 tissue library, fibroblast
Content: genes co-expressed with the factor in samples of this tissue

Co-expressed genes (300):
PEAK1, FBXL7, MARF1, RUNX1, DAB2, MAML2, ATF7, EHBP1, SIPA1L1, VGLL3, NCOA6, MBD5, TCF4, CREBBP, NFAT5, NCOA3, GPATCH2L, ATXN7, MXRA5, SEC31A, NF1, SMARCA2, ARHGAP21, ZNF217, ANTXR1,
SFT2D2, GOLGB1, CBLB, WNK1, TANC2, TAB2, GLIS3, GRIA3, KLF7, POGZ, KAT6B, HIVEP1, KMT2C, BMPR2, AP000769.1, NAV1, HERC2P9, RUNX1T1, EGR1, ZFP36L1, GLI3, CDC42BPA, REV3L, BCL6, INPP4B,
CFLAR, ALDH1L2, EP300, NFKBIZ, EIF4G3, BMP2K, KMT2A, PRRC2C, CACNA1C, NBPF19, RAPH1, MED13L, KIAA1328, VPS13B, R3HDM2, HELZ, ZNF532, SIK3, SOS1, RBBP6, PPFIBP1, SERPING1, ATXN1, FKBP9, PLEKHM3,
ANKRD50, FUT8, AAK1, SERTAD2, CBFA2T2, ASH1L, ZNF621, SH3D19, NKTR, TEAD1, SCN8A, SGCE, ERC1, ARSD, WIPF1, RAPGEF6, BLOC1S6, FSIP2, SPEN, LIMA1, ZBED6, USF3, IRS2, SCAF11, ELL2,
KLF6, RASAL2, PTPN13, ZC3H11A, FRS2, XAF1, HUNK, PLAGL1, FTO, ZEB2, FNBP1, FOS, LATS1, PARD3B, SPDYE2, LRCH3, PLA2R1, WNT5A, GRIK2, MYADM, NPIPA7, STAT2, ADAMTSL3, BRAF, TJP1,
ARNT, SLC22A15, BICRAL, C1orf198, ANKRD12, KMT2E, CHD2, DOCK7, ZFC3H1, SPDYE16, RECK, IL1R1, ODF2L, SRRM1, FAM228B, ABCC9, FOSB, BNC2, QKI, ARHGAP32, TAOK1, AFF1, FAM241A, WBP1L, HIVEP2,
MAMLD1, CLIP3, REL, RABGAP1, SETD5, CLASP1, DSEL, CDR1, FNBP4, C1RL, TBC1D8B, ZFP36, ZBTB38, GATAD2B, NFIX, ADAMTS5, ZFP36L2, TRIM52, SMAD2, ARHGAP5, MLLT10, AC010240.2, DOCK1, ZHX2, RBM5,
NSD3, VMP1, ATP9B, PPP1R15B, BRD4, SRGAP2, TIPARP, ROCK2, SETD2, SYNPO2, COBLL1, ZHX3, SREK1, NUP214, SGCD, MORC4, ZKSCAN8, LUM, SOD2, DAAM2, SASH1, DENND2B, PBX3, ANKRD17, SLIT3,
EP400P1, TRPS1, UTRN, EID3, JHY, TMEM45A, PATL1, CAMSAP2, NIPAL2, ZNF662, IGF1R, PTPRM, RFX7, WHAMMP3, CALD1, BOD1L1, DCAF5, SHOX2, MAP3K8, AKAP13, MAB21L1, FNDC3B, TNS1, AFF4, TMEM182,
YPEL2, SLFN5, RNF217, PLXNC1, SULT1B1, CCDC125, VSTM4, SUSD6, ARHGAP26, HECA, AC138969.4, EYS, ZMYM4, ACKR4, NOPCHAP1, SMG1, SNTB2, ELK4, DOCK5, ZSWIM6, OGT, FOSL2, RPS2P44, WDR26, TMEM131,
TRIM22, SPDYE5, RBMS1, TOB2, NBPF10, PKD2, LIX1L, CCNG2, SETBP1, WDFY3, CDK6, PXK, FRK, CFAP69, KDM2A, TMEM212, ARRDC3, NHSL2, GOLGA4, CPLANE1, MIPOL1, APPL2, ZNF318, CLOCK, MYSM1,
CPEB4, ECM2, SPOCK1, CACNB2, MECP2, AHSA2P, KCNB1, ZNF471, CH17-472G23.4, HIF1A, PPP1R12A, LMO7, ALPK2, ANKRD28, IQGAP1, RAPGEF2, RP11-397P13.6, SZT2, ITGB1P1, STARD8, GSK3B, PTPN12, STEAP2, CASK, CYSLTR1
